sex muscle development variant
Caenorhabditis elegans, WormBase phenotype annotations

Variations in the progression of the muscles of the adult reproductive system over time form their initial formation to their mature structure compared to control.

Identifier: WBPhenotype:0000669
Parent terms: is a reproductive system development variant; is a nonstriated muscle development variant
Child terms with annotated genes: male sex muscle development variant (2); hermaphrodite sex muscle development variant (10)

Genes whose perturbation gives this phenotype (3):
- egl-31: (allele) WBPaper00000635
- hlh-1 (Myoblast determination protein 1 homolog): (RNAi) WBPaper00003138
- sem-4 (Spalt-like protein sem-4): (allele) WB:WBVar00090149

Further genes annotated to more specific terms (12):
syd-9 rab-3 unc-40 mab-5 mup-2 sem-2 sem-3 cod-11 hlh-8 egl-15 sem-5 madd-2
